# exocrine

Organism: Homo sapiens
Source: Harmonizome dataset GeneRIF Biological Term Annotations
Set type: biological term
Association: gene-biological term associations from literature-supported statements describing functions of genes
Measurement: association by literature curation

Genes (41):
- AKT1 (AKT serine/threonine kinase 1)
- ARX (aristaless related homeobox)
- BEST1 (bestrophin 1)
- CA2 (carbonic anhydrase 2)
- CEL (carboxyl ester lipase)
- CELA3B (chymotrypsin like elastase 3B)
- CFTR (CF transmembrane conductance regulator)
- CHRM3 (cholinergic receptor muscarinic 3)
- COX4I2 (cytochrome c oxidase subunit 4I2)
- CRISP3 (cysteine rich secretory protein 3)
- CRTC1 (CREB regulated transcription coactivator 1)
- CTSB (cathepsin B)
- ENPP2 (ectonucleotide pyrophosphatase/phosphodiesterase 2)
- FASLG (Fas ligand)
- FGF19 (fibroblast growth factor 19)
- GATA4 (GATA binding protein 4)
- GCG (glucagon)
- HMGA2 (high mobility group AT-hook 2)
- HNF1B (HNF1 homeobox B)
- IL17A (interleukin 17A)
- IL6 (interleukin 6)
- IL7R (interleukin 7 receptor)
- INHBE (inhibin subunit beta E)
- ITGB1 (integrin subunit beta 1)
- KLK5 (kallikrein related peptidase 5)
- KLK7 (kallikrein related peptidase 7)
- KRAS (KRas proto-oncogene, GTPase)
- LTF (lactotransferrin)
- MAML2 (mastermind like transcriptional coactivator 2)
- MYC (MYC proto-oncogene, bHLH transcription factor)
- NAMPT (nicotinamide phosphoribosyltransferase)
- PBX1 (PBX homeobox 1)
- PDX1 (pancreatic and duodenal homeobox 1)
- PIK3CA (phosphatidylinositol-4,5-bisphosphate 3-kinase catalytic subunit alpha)
- PKD3
- PNLIP (pancreatic lipase)
- SPINK1 (serine peptidase inhibitor Kazal type 1)
- TCF7L2 (transcription factor 7 like 2)
- THBD (thrombomodulin)
- TRPM7 (transient receptor potential cation channel subfamily M member 7)
- VHL (von Hippel-Lindau tumor suppressor)
